# serotonergic neuron

Organism: Drosophila melanogaster
Source: FlyBase phenotype annotations (phenotypic class, or the anatomical structure affected)

Any neuron (FBbt:00005106) that is capable of some serotonin secretion, neurotransmission (GO:0060096).

Genes whose perturbation gives this phenotype (10):
- dsx (doublesex): dsx<23> PMID:16753560
- eg (eagle): eg<P289> PMID:9425141; eg<18B> PMID:9425141; eg<Mz360> PMID:9425141; 4 more
- en (engrailed): en<C> (embryonic stage) PMID:8812058
- fru (fruitless): fru<4> PMID:11291102; fru<ΔC> PMID:16753560; fru<sat> PMID:11291102; 1 more
- hid (head involution defective): hid<GMR.PG> PMID:16168982
- hkb (huckebein): hkb<62> (embryonic stage) PMID:8812058
- Kr (Kruppel): Kr<1> PMID:9025064
- Rac2 (Rac2): Rac2<Δ> PMID:16168982
- tra (transformer): tra<1> PMID:16753560
- tup (tailup): tup<isl-1> (embryonic stage) PMID:9115734

Further genes annotated to more specific terms (5):
spdo, TrpA1, gl, Delta, numb

Identifier: FBbt:00005133
Synonyms: 5-HT neuron; serotonin neuron
Parent terms: is a aminergic neuron
Child terms with annotated genes: serotonergic LP neuron (1); adult serotonergic neuron (1); larval serotonergic neuron (5)
